PD182304
Homo sapiens, Probes & Drugs

Targets (4):
- OPRD1 (opioid receptor delta 1): cellular pActivity 6.26
- OPRK1 (opioid receptor kappa 1): cellular pActivity 6.47
- OPRL1 (opioid related nociceptin receptor 1): cellular pActivity 7.75
- OPRM1 (opioid receptor mu 1): cellular pActivity 6.84
